Gene set: contractile ring
Species: Homo sapiens
Database: Harmonizome dataset COMPARTMENTS Text-mining Protein Localization Evidence Scores
Description: A cytoskeletal structure composed of filamentous protein that forms beneath the membrane of many cells or organelles, in the plane of cell or organelle division. Ring contraction is associated with centripetal growth of the membrane that divides the cytoplasm of the two daughter cells or organelles. (Gene Ontology, GO_0070938)
Set type: cellular component
Association: protein-cellular component associations from automated text-mining of biomedical literature
Measurement: association by text-mining

Genes (158):
CASR, ANLN, PTH, CARS1, NPSR1, ECT2, FMN1, PTHLH, RACGAP1, GPRC6A, SEPTIN5, ACKR5, VDR, MYL12A, KIF23, GRM1, PLK1, MYLK, LPAR5, STK38, PLEKHG6, CDC42, KRT4, ARHGEF11, FGF23,
CARS2, CALM3, CALM2, CALM1, FLNA, RNF19A, CDC14A, SLC25A16, MAST4, CALB2, CDK1, TJP1, C6orf15, CYP27B1, TRPC1, GPR84, KIF14, CXADR, STC1, SEPTIN2, KCNJ16, PIGN, FFAR4, ALKBH4, RGS4,
EXOC1, MYLK3, DIAPH3, TBL1X, AURKB, AQP2, PKP4, PFN1, PSTPIP1, CALCA, MORN1, RHOD, IQGAP3, MAPK14, TSR2, MYO5A, TPM1, KIF12, MYH2, PFN4, TBL1Y, EVL, PFN2, MYH10, CALB1,
ALX1, KL, KCNJ10, CA3, MEN1, RAP2B, SEPTIN7, SAR1A, ARF3, RAB1B, GNAQ, DUSP12, SERPINA4, AKT1, GAST, NFAT5, KAZN, WIPF1, TJP3, PIK3CB, DYRK1A, VPS41, RAC3, RAC1, PLCG1,
TRIP10, INCENP, SLC25A3, DUSP8, CSPP1, CA2, TRPV5, PVALB, TJP2, FFAR2, GPR119, TNF, IQGAP1, BCAP31, CGN, FLNB, DNAH8, EXOSC8, MYH9, STAMBP, GCM2, GARS1, CDH1, ARHGAP18, BGLAP,
STARD13, LRG1, IVL, PRKCD, F2, MYLK2, CAV1, LIMA1, ROCK2, EXOC7, KMT2E, MGAM, KLHL2, PANK1, TMOD4, CHKA, ALPG, ALPL, ALPP, SPP1, TSR1, RDX, CKAP5, NCBP1, FMNL1,
HBG1, WAS, METAP1, CYP24A1, ARHGEF1, OCLN, TRPM5, ARHGEF2
